Disease: Kaposi's sarcoma
Species: Danio rerio
Database: Alliance of Genome Resources disease annotations
Description: A connective tissue cancer that derives from lymphatic endothelium, and derives from spindle cells, results in formation of vascular channels that fill with blood cells, has material basis in Human herpesvirus 8 (Rhadinovirus humangamma8).
Identifier: DOID:8632
Synonyms: Kaposi sarcoma; Kaposis sarcoma; multiple idiopathic pigmented hemangiosarcoma
Parent terms: is a sarcoma; is a connective tissue cancer; is a Herpesviridae Infections; is a Vascular Tissue Neoplasms
Evidence codes: IEA electronic annotation

Associated genes (6):
- fgf2 (fibroblast growth factor 2): implicated via orthology, IEA based on FGF2 (Hsa)
- rac1b (Rac family small GTPase 1b): implicated via orthology, IEA based on RAC1 (Hsa)
- il6 (interleukin 6 (interferon, beta 2)): implicated via orthology, IEA based on IL6 (Hsa)
- fgfr2 (fibroblast growth factor receptor 2): marker via orthology, IEA based on FGFR2 (Hsa)
- bptf (bromodomain PHD finger transcription factor): implicated via orthology, IEA based on BPTF (Hsa)
- rac1a (Rac family small GTPase 1a): implicated via orthology, IEA based on RAC1 (Hsa)
